Organism: Homo sapiens
Source: Enrichr library BioPlex 2017
Set type: proteins that physically interact with the named protein or belong to its complex
Resource: http://bioplex.hms.harvard.edu/

Genes (11):
CDC16, ARHGAP25, FBL, MAPK14, KCTD17, P4HA2, LZTS2, SKAP1, NEUROG3, NLGN3, VWCE

Gene list: RECQL4
